Transcription factor: PRMT3 (protein arginine methyltransferase 3)
Species: Homo sapiens
Database: ChEA3 tissue library, circulatory
Content: genes co-expressed with the factor in samples of this tissue

Co-expressed genes (300):
NOL10 GUF1 SCO1 OPA1 UTP6 MTRR RPAP3 NAA50 MRPL3 DDX21 BLZF1 HSPA9 SEH1L ANAPC4 RABGGTB NAA35 COA7 MTREX RMP64 CCNH SNRNP48 HSPA14 GTF2H2C WDR75 MICU2
ATF1 WRN ALKBH8 ODR4 WDR35 MTDH TUBGCP5 FERRY3 ETF1 PUM3 PIGW SCFD1 PTPN11 SYNCRIP SRP54 WDR12 WDR3 TMEM38B UTP23 SLFN5 ZNF507 DDX10 SDAD1 FAM216A RASSF8
GTPBP10 NAA25 U2SURP NOC3L PYROXD1 UCHL5 RIOK3 BCLAF1 RAD18 UTP15 ATP6V1C1 RLIG1 ZC3H14 TGDS CUL4A TMEM87A PTCD2 GTF2H1 LARP4 RRN3 OTUD6B ATAD1 ZFP91 RBM25 UTP18
ZNF41 DDX46 TRA2B TLK2 MTBP SLC35G1 SAXO6 PNPT1 MAP4K5 SLC26A2 RIOK2 LRRFIP2 TSR1 GGNBP2 CEP83 TEX10 AHCTF1 CWC22 GFM1 CMSS1 KTN1 KRR1 GNPDA2 UTP20 COX11
SELENOI TM9SF3 COPS2 ZNF700 MTRF1L BMI1 SENP1 LTV1 PALB2 AFG3L2 NUP160 AP4E1 PI4K2B DHX36 USP16 MRPL19 USP24 LYRM2 DCAF17 SLK GCFC2 GPHRA NT5C3A CNKSR1 MMAA
MTX3 KCTD9 BTF3L4 DLAT VPS54 CFAP45 SLC25A46 PHLPP2 TPMT SLC9A6 DIS3 RP11-548K12.1 DENR NOL11 OTUD4 ATG2B TXNRD1 BLTP3B CFAP97 SOCS4 ZNF721 SAMD9 TMX3 RRP12 ZNF639
SLC4A1AP SACM1L CCDC181 NIFK GTPBP8 SPMIP11 RNF138 GTF2H3 THEM4 CCNT1 PDHA1 DPP8 SLC30A9 IMPACT HDAC9 PNO1 METTL14 DHX29 SGTB CCDC68 NOAZFP IPPK ZBTB24 HERC3 ANKRD13C
MKRN2OS RAD50 AMMECR1 ENOX2 CPAP UEVLD DNAJC25 FUBP3 ZC3H12C APPL1 AGAP5 DPH6 NKAPD1 MTMR7 IFIT5 LCA5L FBXO11 PRKAA1 PTER RAB3GAP2 MTIF2 RP11-1319K7.1 RP11-195E2.2 CD164 OTUD3
RALYL TSLIG2 UFM1 AMER1 EXOSC9 NEDD1 MEP1B ANKLE2 NVL SNX5 LUC7L2 SHLD2 BMS1P4 TGS1 MED6 TWF1 PSMC6 SOSTDC1 TRMT6 REPS1 TSEN15 ACTR3B DYNC1LI1 CDV3 ZNF699
YTHDC1 ASNSD1 SUPV3L1 IMPA1 FIP1L1 TIPRL PSMD6 MAP9 NADK2 EMC2 BMAL1 BCCIP FAM227B TARS3 ABCD3 SUPT20H NEK4 GTPBP4 ZNF569 CUL3 ATG5 TUBE1 CMTR2 TMA16 SLTM
HNRNPU PHF11 ERGIC2 AC007326.1 HELQ DDX55 TFAM RIOX2 UBE3A LARP1B DCAF13 NME7 CEP63 GSPT1 AZIN1 RNF6 ZHX1 ODC1 LRRC58 PTP4A2 RSL1D1 UBQLN1 TMEM128 CANX RAB3GAP1
RP11-347H15.3 PPHLN1 OMA1 IDH3A DEK LRPPRC CCDC91 PCGF6 ACSL4 MCCC2 TRAV9-2 MX2 CAMKMT CEP152 PARN RXYLT1 ESCO1 EPSTI1 CEP20 RPS6KC1 ATR CHIC1 C2CD5 DZIP3 CTXND1
